Gene set: LDL cholesterol
Species: Homo sapiens
Database: Harmonizome dataset GWAS Catalog SNP-Phenotype Associations
Description: Cholesterol which is contained in or bound to low density lipoproteins (LDL), including CHOLESTEROL ESTERS and free cholesterol. (Experimental Factor Ontology, EFO_0004195)
Link: https://www.ebi.ac.uk/gwas/search?query=LDL cholesterol
Set type: phenotype
Association: gene-phenotype associations by manual GWAS curation
Measurement: genetic association by data aggregation from genome-wide association and other genetic association studies

Genes (52):
- LDLR (low density lipoprotein receptor)
- CELSR2 (cadherin EGF LAG seven-pass G-type receptor 2)
- APOB (apolipoprotein B)
- APOC1 (apolipoprotein C1)
- HMGCR (3-hydroxy-3-methylglutaryl-CoA reductase)
- ABCG8 (ATP binding cassette subfamily G member 8)
- SUGP1 (SURP and G-patch domain containing 1)
- LDAH (lipid droplet associated hydrolase)
- PCSK9 (proprotein convertase subtilisin/kexin type 9)
- FADS1 (fatty acid desaturase 1)
- PSRC1 (proline and serine rich coiled-coil 1)
- DOCK7 (dedicator of cytokinesis 7)
- TIMD4 (T cell immunoglobulin and mucin domain containing 4)
- ZPR1 (ZPR1 zinc finger)
- LOC157273 (uncharacterized LOC157273)
- TOMM40 (translocase of outer mitochondrial membrane 40)
- SLC22A1 (solute carrier family 22 member 1)
- HNF1A (HNF1 homeobox A)
- ST3GAL4 (ST3 beta-galactoside alpha-2,3-sialyltransferase 4)
- TOP1 (DNA topoisomerase I)
- MYLIP (myosin regulatory light chain interacting protein)
- USP24 (ubiquitin specific peptidase 24)
- HLA-DRA (major histocompatibility complex, class II, DR alpha)
- NPC1L1 (NPC1 like intracellular cholesterol transporter 1)
- NYNRIN (NYN domain and retroviral integrase containing)
- MACO1 (macoilin 1)
- DNAH11 (dynein axonemal heavy chain 11)
- HFE (homeostatic iron regulator)
- GPAM (glycerol-3-phosphate acyltransferase, mitochondrial)
- FADS2 (fatty acid desaturase 2)
- PLEC (plectin)
- CSNK1G3 (casein kinase 1 gamma 3)
- LINC01132 (long independently transcribed non-coding RNA 1132)
- APOH (apolipoprotein H)
- BRCA2 (BRCA2 DNA repair associated)
- MTARC1 (mitochondrial amidoxime reducing component 1)
- DNAJC13 (DnaJ heat shock protein family (Hsp40) member C13)
- APOE (apolipoprotein E)
- VLDLR (very low density lipoprotein receptor)
- FRK (fyn related Src family tyrosine kinase)
- LOC102724968 (uncharacterized LOC102724968)
- EFCAB13 (EF-hand calcium binding domain 13)
- ANXA9 (annexin A9)
- EHBP1 (EH domain binding protein 1)
- CMTM6 (CKLF like MARVEL transmembrane domain containing 6)
- MTMR3 (myotubularin related protein 3)
- DOK7 (docking protein 7)
- COL11A2 (collagen type XI alpha 2 chain)
- CR1L (complement C3b/C4b receptor 1 like)
- AR (androgen receptor)
- GCKR (glucokinase regulator)
- ZNF101 (zinc finger protein 101)
